Organism: Xenopus laevis
Source: Alliance of Genome Resources disease annotations
Evidence codes: IEA electronic annotation

Associated genes (1):
- prpf4.L (pre-mRNA splicing tri-snRNP complex factor PRPF4 L homeolog): implicated via orthology, IEA based on PRPF4 (Hsa)

Disease: retinitis pigmentosa 70
A retinitis pigmentosa that has material basis in mutation in the PRPF4 gene on chromosome 9q32.
Identifier: DOID:0110392
Synonyms: PRPF4-related condition; RP70
Parent terms: is a autosomal dominant disease; is a retinitis pigmentosa
